Organism: Mus musculus
Source: MSigDB 2026.2.Mm, GO molecular function

Members (11):
- Gucy1a1 (guanylate cyclase 1, soluble, alpha 1)
- Gucy1a2 (guanylate cyclase 1, soluble, alpha 2)
- Gucy1b1 (guanylate cyclase 1, soluble, beta 1)
- Gucy1b2 (guanylate cyclase 1, soluble, beta 2)
- Gucy2c (guanylate cyclase 2c)
- Gucy2d (guanylate cyclase 2d)
- Gucy2e (guanylate cyclase 2e)
- Gucy2f (guanylate cyclase 2f)
- Gucy2g (guanylate cyclase 2g)
- Npr1 (natriuretic peptide receptor 1)
- Npr2 (natriuretic peptide receptor 2)

Gene set: GOMF_GUANYLATE_CYCLASE_ACTIVITY
guanylate cyclase activity
Exact source: GO:0004383
